Organism: Mus musculus (genes given as human orthologs)
Source: Harmonizome dataset MPO Gene-Phenotype Associations
Set type: phenotype
Association: gene-phenotype associations from phenotyping studies of knockout mice
Measurement: association by various assays depending on phenotype

Genes (154):
AGO4, AKAP1, AKAP9, AR, ASZ1, ATM, BAX, BRDT, BRWD1, BSG, BTRC, CCNA1, CCNB1IP1, CCNE2, CDC20, CDC25B, CDK2, CDKN2D, CGA, CHTF18, CKS2, CNBD2, CPEB1, CREM, CTCFL,
CUL4A, CYP26B1, DDX4, DICER1, DMC1, DMRT1, DMRTC2, DNMT3L, EGR4, EHD1, EIF4G3, ENTPD5, EWSR1, EXO1, FANCA, FANCD2, FKBP6, FMN2, FUS, GAL3ST1, GJA4, GNPAT, GNRH1, GNRHR, GPR3,
GTSF1, H2AX, HFM1, HORMAD1, HORMAD2, HSF1, HSF2, HSP90AA1, HSPA2, HSPA4, ING2, KATNB1, KIF18A, KISS1R, KL, LFNG, LMNA, LOC101929327, M1AP, MAEL, MAP2, MAP7, MARF1, MCM8, MCM9,
MCPH1, MEI1, MEI4, MEIOB, MGAT2, MLH1, MLH3, MND1, MORC1, MOS, MOV10L1, MSH4, MSH5, MYBL1, NDC1, NOS2, NOS3, NPPC, NPR2, NR2C2, NXF2, PABPC1L, PDE3A, PIWIL1, PIWIL2,
PIWIL4, PLD6, PMS2, PPP1CC, PRDM9, PROKR2, PSMC3IP, PTH2, RAD21, RAD21L1, RAD51C, RANBP9, REC8, RNF212, RSPO1, SCMH1, SGO2, SIAH1, SIRT1, SLC19A2, SLC25A31, SMC1B, SPATA22, SPIN1, SPO11,
STRA8, STX2, SUN1, SYCE1, SYCE2, SYCE3, SYCP1, SYCP2, SYCP3, TDRD5, TDRD9, TDRKH, TERB1, TERC, TET1, TEX11, TEX12, TEX14, TEX15, TOP3B, TP73, TRIP13, TSC22D3, TSN, UBB,
UBE2B, UBR2, VRK1, ZC3HC1

Gene set: abnormal meiosis
anomaly in the process of nuclear division that results in gametes with one half the normal number of the original cell (Mammalian Phenotype Ontology, MP_0001930)
Link: http://www.informatics.jax.org/searches/Phat.cgi?id=MP:0001930
